Organism: Homo sapiens
Source: Enrichr library BioPlex 2017
Set type: proteins that physically interact with the named protein or belong to its complex
Resource: http://bioplex.hms.harvard.edu/

Genes (20):
ANAPC13 ANO6 BUB3 CDC16 DCLRE1C FBXO5 FDPS FZR1 GRAP2 HDIP1 KIF2B MAGIX PENK RNF19B RRM2 RSBN1 SH3KBP1 SRP68 TTLL1 ZNF408

Set: CDC27
